Organism: Homo sapiens
Source: ChEA3 tissue library, pancreas
Content: genes co-expressed with the factor in samples of this tissue

Co-expressed genes (300):
TASOR2, TRIP12, MDN1, HEATR1, NUP155, QSER1, CEP170, PDE10A, UTP20, ANAPC1, LRPPRC, OPA1, CDK12, INTS2, KPNA4, TOPBP1, SBNO1, DNAJC13, TAF1, USP24, WDR3, SPAG9, TXLNG, NUP205, XPO1,
USP37, RBAK, HSPA4, WDR35, CKAP5, ATR, BMS1, WRN, CNOT1, PSME4, EDRF1, GPSM2, PIKFYVE, ORC2, XPO4, DHX33, NOC3L, RTTN, CPSF2, CAMSAP2, HAUS6, GEMIN5, FEZ2, NAA15, USP13,
WDR36, NUP160, GTF3C3, POLA1, NUP153, MYSM1, UHRF2, WDR75, TAF2, RNF169, NSMAF, ZMYM1, DENND5B, DLG1, HNRNPU, ZNF280C, GMPS, NSD1, SUZ12, DNM1L, PRKDC, PDS5A, SRPK1, ERCC6, SYNCRIP,
PKN2, PHF6, RNGTT, JADE3, WDR43, PGAP1, RINT1, GAPVD1, ANKRD27, PUS7, NOL10, ATL2, UTP14A, RECQL, NUFIP2, POLR1B, NAA25, ICE1, PAXIP1, TMEM209, DESI2, NKRF, LTN1, NCBP1, MRE11,
C5orf22, GART, ASPM, MTREX, MED1, SPRY4, FBXO28, ECT2, PARG, SMC6, IPO7, RASSF8, NUP133, SNTB2, SMG1P2, RP11-575G13.2, MTOR, ETF1, NDC1, SACS, NUCLEOLIN, XPO7, CEP170P1, GPAT3, CCSAP,
FBXO11, HBS1L, PKD1L1, CSE1L, U2SURP, ZNF217, LRRC8D, HTR6, DUXAP8, IPO11, MTIF2, WNK1, GRPEL2, LARS1, RAPGEF6, YES1, ZMYM4, DNA2, DDX18, ODF2, RRP1B, ICAM5, SHLD2, MSH6, KIF14,
NUCKS1, UHMK1, LIG3, CCNT1, MAK16, NRDC, FAF1, DLX1, TAOK1, SLC38A2, ESYT2, MSH2, DOCK11, XPOT, DDX10, MBTPS2, USP1, HNRNPA1P16, NOLC1, TPP2, ZNF41, LMBR1, NEU3, HSPD1, GTF2H3,
RYK, MED13, PRMT3, GOLGA8H, INTS13, TSR1, INTS8, KPNB1, GNE, SEH1L, SLC39A10, KTN1, IPO8, UTP25, SMCHD1, HOXB8, XPO5, ULBP1, CSNK2A2, SMC4, SASS6, TTL, FMNL2, RFWD3, IARS2,
MAP7D3, PDCD11, MKLN1, HOXB9, PMS1, WDCP, RP11-598P20.3, CUBN, SLC5A3, MYC, HEATR3, TERF2, RP11-178C3.8, SENP1, STYX, HNRNPA1P49, GABRD, ELOVL5, MTCYBP21, USP10, FBXO45, KNTC1, NEMP2, PDHX, FANCM,
MCCC2, EREG, EIF2AK4, BRWD3, OSBPL11, PHLDB2, ME2, BAZ1B, SMURF2, OSR1, C1QL4, UTP15, PAK2, ADAM17, MCM8, AC064850.4, PSMD5, DDX31, GUF1, RBM12B, LRP8, ZW10, SET, PYGO1, CHEK2,
AEBP2, ERI1, IGF2BP3, SIRT1, NEMP1, DDX21, KLHL15, ACACA, ZNF280A, WDHD1, TARBP1, OTULIN, STIL, PIK3R4, KCTD9, GFM2, GSPT1, URI1, IARS1, AC009487.6, MTCL2, PTCD3, TEX10, TNPO1, OTUD6B,
SLC25A6P5, LANCL1, UGGT1, PEX1, ZNF449, FXR1, SUPT16H, TAF4B, SEMA3A, NPAT, NLN, CDK5RAP2, OGFRL1, SCML2, CNOT6, DHTKD1, ZBTB11, CEP192, CDC27, NUP43, NRROS, RSPO4, LRRC40, DNER, FIGNL1

Transcription factor: AHCTF1 (AT-hook containing transcription factor 1)
